Organism: Bos taurus
Source: Gene Ontology annotations
Aspect: biological process
Evidence codes: IBA biological aspect of ancestor; IEA electronic annotation; ISS sequence or structural similarity

Genes annotated directly (7):
- HAS1 (hyaluronan synthase 1): involved in, IBA
- HAS2 (hyaluronan synthase 2): involved in, IBA; ISS
- EXT1 (exostosin glycosyltransferase 1): involved in, IEA
- DERPC (DERPC proline and glycine rich nuclear protein): involved in, IBA
- FUT9 (fucosyltransferase 9): involved in, IEA; ISS
- HAS3 (hyaluronan synthase 3): involved in, IEA
- EXT2 (exostosin glycosyltransferase 2): involved in, IEA

Further genes annotated to more specific terms (12):
AGL, EPM2A, GBE1, GYG1, GYG2, GYS1, GYS2, NHLRC1, NR1D1, PGM2, PPP1R3C, UGP2

GO term: polysaccharide biosynthetic process
The chemical reactions and pathways resulting in the formation of a polysaccharide, a polymer of many (typically more than 10) monosaccharide residues linked glycosidically.
Identifier: GO:0000271
Synonyms: glycan biosynthesis; glycan biosynthetic process; polysaccharide anabolism; polysaccharide biosynthesis; polysaccharide formation; polysaccharide synthesis
Parent terms: is a polysaccharide metabolic process; is a macromolecule biosynthetic process; is a carbohydrate biosynthetic process
Child terms with annotated genes: glucan biosynthetic process (12)
